abnormal spleen size
Mus musculus (genes given as human orthologs), Harmonizome dataset MPO Gene-Phenotype Associations

deviation from the normal spleen size (Mammalian Phenotype Ontology, MP_0002224)

Link: http://www.informatics.jax.org/searches/Phat.cgi?id=MP:0002224
Set type: phenotype
Association: gene-phenotype associations from phenotyping studies of knockout mice
Measurement: association by various assays depending on phenotype

Genes (505):
ABCA1 ABCC10 ABCC4 ABL1 ACKR4 ACVR2B ADD2 ADH5 AGPAT2 AHR AHSP AIF1 AIRE AKAP13 ALOX15 ALOX5 ALPL AMER1 ANK1 APOE ARHGAP1 ARHGEF1 ARID4A ARID5B ASB1
ASXL1 ATM ATP4A ATR AZGP1 B3GNT5 B4GALT1 BACH2 BAG3 BAG4 BAX BCL2 BCL2L11 BCL6 BCO2 BHLHE40 BIN3 BLNK BMAL1 BMF BNIP3L BOK BRAF BRCA2 BSCL2
BST2 BTK BUB1B C4A CACNB4 CACYBP CARD11 CBFA2T3 CBL CCDC39 CCNE1 CCR2 CCR7 CD247 CD2AP CD3G CD47 CD72 CDK6 CDKN1A CDKN1B CDKN2B CDKN2C CEBPA CEBPB
CEP290 CFC1 CFTR CHD2 CIDEB CIROZ CISH CITED2 COL10A1 COMMD3-BMI1 CORO1A CREBBP CSF1 CSF1R CSF2 CTC1 CTLA4 CTSA CTSG CXCR2 CXCR4 CYCS CYLD CYP1A1 CYS1
DAW1 DBNL DCC DCK DCLRE1C DEDD DEF6 DIAPH1 DIDO1 DKC1 DNAH11 DNAI1 DNASE1 DOCK2 DRD2 DTX1 DUSP6 E2F2 EEF1A2 EFEMP1 EGLN1 EGR1 ELAVL1 ELMOD1 EPAS1
EPB41 EPB42 EPGN EPO EPOR ERAP1 ERCC1 ERCC2 ERCC5 ESR2 ETS1 EWSR1 EXOC6 F9 FADS2 FAS FASLG FCGR2B FECH FEN1 FGF10 FGF23 FGF7 FIG4 FLI1
FLT3 FLT3LG FLVCR1 FNIP1 FOXN1 FOXO3 FOXP3 FSHR FXR1 FZD9 GADD45B GATA1 GBA1 GHR GIMAP1-GIMAP5 GIT2 GLB1 GLMP GLRA1 GON4L GPC3 GPI GPR132 GPR83 GPX7
GRB14 GSTK1 GSTZ1 HAVCR1 HAX1 HCST HELLS HHIP HK1 HMGA1 HMOX1 HOXA9 HOXB4 HPRT1 HSH2D HTRA2 ICOSLG IFNG IFNGR1 IGF2BP1 IGFBP2 IGHM IGKC IGLL1 IKBKG
IKZF1 IKZF3 IL10 IL10RB IL2 IL2RA IL2RB IL2RG IL31RA IL6ST IL7 IL7R ING1 ING2 INPP5D INVS IRF4 IRF8 ITFG2 ITGA2B ITGAD ITGAL ITGB2 ITGB3 JAK1
JAK2 JAK3 JARID2 KAT6A KCNN4 KDM8 KISS1R KIT KL KLF1 KLF13 KLF3 KLHL6 KLRK1 KMT2A KMT2E KRT8 LAG3 LAT LAT2 LBR LCN2 LDHA LEPR LGMN
LHCGR LIG1 LIG4 LIPA LMNA LRFN2 LTA LTB LTBP4 LTBR LYN LYZ MAN2A1 MARK2 MARVELD2 MAVS MC2R MCM2 MCM4 MDC1 MDM2 MEFV MERTK MFGE8 MGAT2
MIR144 MIR451A MPIG6B MPL MSI2 MST1R MTOR MTSS1 MXI1 MXRA7 MYB MYBL1 MYC NBEAL2 NCKAP1L NCOA3 NCOR2 NDFIP1 NEDD9 NEU1 NFAT5 NFATC2 NFE2 NFE2L2 NFKB1
NFKB2 NFKBIA NFKBIZ NHEJ1 NKX2-3 NKX2-5 NLK NLRC5 NLRP12 NLRP3 NODAL NOTCH1 NPC1 NPM1 NPR2 NPY1R NR1H4 NRAS OCA2 ODAD2 ODAD3 PAPPA2 PARL PAWR PCLAF
PCMT1 PCSK1 PDCD1 PDPK1 PFDN1 PFKM PGM3 PHC1 PICALM PIK3AP1 PIK3C2A PIK3CD PIKFYVE PITX2 PKHD1 PKLR PLA2G15 PLCD1 PLCG2 POLE POU2AF1 PPIA PPM1D PPP1R15A PPP5C
PPT2 PRDX1 PRDX2 PREP PRKAA1 PRKAG1 PRKCD PRKDC PRKG1 PSAP PSIP1 PSTPIP2 PTCH2 PTEN PTGS1 PTGS2 PTP4A2 PTPN11 PTPN2 PTPN22 PTPN6 PTPRC PTTG1 PURA RAD50
RAF1 RAG1 RAG2 RAPGEF6 RASA3 RASGRP1 RASSF2 RASSF5 RC3H1 REL RELB RHBDF1 RHOH RIGI RNF128 RORA RORC RPL27A RRAS2 RRM2B RUNX1 RUNX2 SAC3D1 SAMD9L SATB1
SCARF1 SCG5 SELENBP1 SELL SERPINC1 SERPINI2 SGPL1 SGSH SH2B3 SHARPIN SIAE SIPA1 SIRT1 SIRT6 SKIL SLC11A2 SLC14A1 SLC19A1 SLC20A1 SLC29A3 SLC37A4 SLC40A1 SLC4A1 SLC4A4 SLC7A7
SMAD3 SMAP1 SMG1 SMPD1 SMURF2 SNORD50A SNORD50B SNX27 SOCS3 SOS1 SP4 SPI1 SPIC SPINK1 SPPL2A SPTA1 SPTB SRPX STEAP3 STIM1 STK11 STK36 TAL1 TANK TBC1D32
TBC1D4 TBK1 TBXA2R TCF3 TDP2 TERT TET2 TGFB1 TGFBI TIPE2 TK1 TLR4 TLR8 TMPRSS6 TNF TNFAIP3 TNFRSF11A TNFRSF13B TNFSF11 TNFSF12 TNFSF13B TNIP1 TNS3 TOM1L2 TOP3B
TP53 TPI1 TPO TPP2 TRAF2 TRAF3 TRAF3IP2 TRAF6 TRAT1 TREX1 TRIM21 TSPAN33 TTC7A ULK1 UNC13D UNC93B1 UNG UROS USP21 VHL WAS WWOX XRCC5 XRCC6 ZC3H12A
ZDHHC13 ZEB1 ZFP36 ZFPM1 ZIC3
